# Ac-Asp-Glu binding

Organism: Bos taurus
Source: Gene Ontology annotations
Aspect: molecular function
Evidence codes: IEA electronic annotation

Binding to Ac-Asp-Glu.

Genes annotated directly (1):
- FOLH1 (folate hydrolase 1): enables, IEA

Identifier: GO:1904492
Parent terms: is a anion binding; is a oligopeptide binding
